Relations of Homo sapiens PRPS1 in MSigDB transcription factor motif sets, through Pathway Commons

PRPS1 has its expression controlled by ARNT; CDC5L; E2F1; E2F4; GTF2A1; GTF2A2; MAX; MYC; RB1; TFDP1; TFDP2.